hyperparathyroidism
Saccharomyces cerevisiae S288C, Alliance of Genome Resources disease annotations

A parathyroid gland disease characterized by an overactivity of the parathyroid glands, leading to an excess of parathyroid hormone in the body.

Identifier: DOID:13543
Parent terms: is a parathyroid gland disease
Child terms with annotated genes: secondary hyperparathyroidism (2)
Evidence codes: IEA electronic annotation

Associated genes (2):
- YVC1 (Yvc1p): implicated via orthology, IEA based on TRPV6 (Hsa)
- CDC73 (Cdc73p): implicated via orthology, IEA based on CDC73 (Hsa), Cdc73 (Mmu)

Further genes annotated to more specific terms (2):
- ESS1 (peptidylprolyl isomerase ESS1)
- ADP1 (putative ATP-dependent permease ADP1)
